Phenotype: cystic duct
Species: Danio rerio
Database: ZFIN single-gene phenotypes, by affected structure or process
Description: Duct that connects the gall bladder and the common bile duct.
Identifier: ZFA:0005166
Parent terms: is a digestive system duct; part of liver and biliary system
Aspect: zebrafish anatomy

Genes whose perturbation gives this phenotype (2):
- efnb1 (ephrin B1): (increased size) efnb1<nim26/nim26> ZDB-PUB-191121-3
- hhex (hematopoietically expressed homeobox): (absent) hhex<s721/s721> ZDB-PUB-191108-32
